Organism: Sus scrofa
Source: Gene Ontology annotations
Aspect: molecular function
Evidence codes: IEA electronic annotation

Genes annotated directly: enables, IEA (11):
LGR5, EXTL3, FSHR, UBA6, LGR6, GNRHR2, LHCGR, GNRHR, TSHR, RXFP2, LGR4

Further genes annotated to more specific terms (9):
- CMKLR2
- INSRR
- AMHR2
- ADIPOR1
- MCHR2
- CMKLR1
- INSR
- GPR173
- MCHR1

GO term: protein-hormone receptor activity
Combining with a protein hormone to initiate a change in cell activity.
Identifier: GO:0016500
Parent terms: is a signaling receptor activity
Child terms with annotated genes: follicle-stimulating hormone receptor activity (1); luteinizing hormone receptor activity (1); gonadotropin-releasing hormone receptor activity (3); thyroid-stimulating hormone receptor activity (1); insulin receptor activity (2); melanin-concentrating hormone receptor activity (2); choriogonadotropin hormone receptor activity (1); adipokinetic hormone receptor activity (3); anti-Mullerian hormone receptor activity (1)
